# Pararosaniline CTD 00000224

Organism: Homo sapiens
Source: Enrichr library DSigDB
Set type: genes related to a drug: targets, kinase assay hits, perturbation signatures and literature links
Resource: http://tanlab.ucdenver.edu/DSigDB/DSigDBv1.0/

Genes (29):
ABHD5 APOBEC3G APP ATXN2 BCHE CCR6 CYP1A2 CYP2D6 CYP3A4 GSTP1 HIF1A HNF4A HTR5A IDH1 KDM4A MAPT MLLT3 NCOA3 NFE2L2 NR2F2 NR3C1 NR5A1 NR5A2 PLA2G3 PLIN5
RACGAP1 SELE SNCA TDP1
